Kng1
Mus musculus, miEAA, NPInter mature

microRNAs (16):
- mmu-miR-335-5p
- mmu-miR-361-5p
- mmu-miR-500-3p
- mmu-miR-501-3p
- mmu-miR-183-5p
- mmu-miR-151-3p
- mmu-miR-3064-5p
- mmu-miR-590-5p
- mmu-miR-665-3p
- mmu-miR-382-5p
- mmu-miR-149-5p
- mmu-miR-3085-3p
- mmu-miR-1197-3p
- mmu-miR-362-5p
- mmu-miR-127-3p
- mmu-miR-488-3p
